Gene list: SW620
Species: Homo sapiens
Database: Harmonizome dataset BioGPS Cell Line Gene Expression Profiles
Set type: cell line
Association: gene-cell line associations by differential expression of gene across cell lines
Measurement: gene expression by microarray

High expression (960):
KRT19P2 DEFA5 DHODH GNB1L INHBB SEC14L5 BPIFA1 SCN5A HDAC4 CMC2 PCCA ITPR2 NAE1 FCN2 OR1F1 PRRG3 E2F4 CPNE6 GLB1L2 SLC7A6 FZD10 PLEKHB1 FGGY KRTAP1-1 MYH7
ZBTB44 EMX1 L1TD1 B3GAT1 CDHR1 CADPS2 LHX6 FGF3 RUNX1-IT1 ST18 STK38L CELA3B IL23A OPRL1 TRIM17 KCNK10 NFATC3 CRYBB2 SYT1 HUNK MON1B XRCC5 DGKG TRMU TMEM208
NR2C2 SGTA RNF126P1 SRSF1 DKC1 TRAF5 C2CD5 ITGAE CBFB PRDM10 MAIP1 HMGB3P1 PGAP2 NIP7 THAP11 LANCL2 NFRKB NUP88 UBE4A HCG26 HK3 NCBP3 AAR2 HMGB3 MDN1
TMEM126B ZNF202 TUBGCP3 MAPRE1 TXLNG THAP12 EDC4 OR2F1 INTS13 MANEA BRCC3 CAPRIN1 MRPL16 ACSM1 PPP2R1B PTPRE MRM3 TFAM CUL3 TSR1 C11ORF48 SPTBN5 MPDU1 CACNG1 TP53TG5
SPIN2A NYX RANBP10 PLAGL2 EPHB3 SFRP5 GRIK2 TIAM2 SKAP1 VRTN SYK TASP1 RNF122 PROX1 C6orf15 SPEF1 WNT11 PDCD1 FGF4 ADAMTS12 GPR63 GAD1 KIZ IL17RB PPIL2
MYO15B FGF17 CSTF2 KIF20B PRKAA2 SRSF10 ETNK1 ADK REPIN1 FKBP6 CSTF2T MPHOSPH6 C1orf50 CPSF6 RBM14 DCLRE1C CFAP20 HUS1 HSPA14 ZXDC NCAPD3 VIL1 HAUS7 PCNA THYN1
NOL8 FASLG CIAO2B RFX3 KANSL2 CLCN2 APEX2 CKLF SLC38A1 SFMBT1 DHX9 TIMM13 COG2 SLC25A14 MSH2 FUT4 FUBP1 HSPD1 NDUFA9 PFAS GMDS SCNN1A PCMTD2 CYP20A1 KARS1
APOO OTOR EPYC MRPL58 SHLD2 TAF1A CCT2 HAT1 CRYBA2 TPI1 NUDT21 IGFALS INE1 ATP5MG RRP8 WNT6 WDR55 CAMK4 PDIA2 ASPSCR1 URB2 NINJ2 SLC8A2 SLCO1C1 GNG4
RAB30 FOXA2 ZNF589 CPLX2 PROM1 MYO3A HSD11B2 PTPRN2 MPPED1 GLS2 ADGRE2 PNMA3 RIMBP2 COLGALT2 LINC00597 TNFRSF1B LIPC BIK TFF3 NTRK2 CHST5 HOXC5 SRD5A2 TRH TBX5
HAP1 ZNRD2 MSRB1 PRKRA ACD GALNT7 MAGI1 RAB20 IDE CSNK2A2 WT1 CTAGE9 TIMM8A CDC25A IFT46 MAPK13 SMAD1 NAT10 SENP3 HOXB6 MED21 CAD NOP2 RRM1 POLR2G
JMJD7 PDZD8 POLA1 ATMIN ZZEF1 CASZ1 RSL1D1 CHRM2 CTSC PRPH2 BRD7 MGAT5 OR7E14P CMAS NT5C CDKAL1 CDK5RAP1 FETUB GOT2 C22orf31 CDHR5 CCDC86 NUS1P3 NUCLEOLIN POLD3
IPO5 KXD1 PHB2 TRMT61B TUBB1 PPAT ZW10 HNF1A STRAP SNTB2 CXCR3 PUM3 CHCHD7 SPOUT1 WRAP53 EMC6 VBP1 GNRH2 LARP4 MYRIP DDX27 CLDN5 SF3B1 TXNL4B FASTKD5
CKAP5 MIR622 PRMT7 PAPOLB PAFAH1B2 SP1 TGM5 DDX51 MFNG CDH15 POF1B GSAP RBM34 TRBC1 GFOD2 PRSS2 IGLV1-40 LGR5 HOXA7 FOXL2 SLC43A1 FAM120C RAD52 PIGL PTHLH
RUNX1 PCDHGA8 PCP4 DHX38 WAPL PRMT3 GHRH SNTB1 F2 PHF8 NOP14 CACFD1 LMO7 KCTD17 YTHDF1 NAP1L4 NUP98 KMT2A MAPK14 WDR12 LAS1L KIR2DS3 TIMM10 NUDT4 TERF2
TLE6 CC2D2B RNF25 PGAM2 ARCN1 HOOK1 HIF3A CNOT9 BMP7 R3HDM1 NUP160 SMYD2 ERC2-IT1 CDH9 TAS2R4 NXT1 SIRT7 NDUFA8 NDUFS3 GFRA3 DLAT CHORDC1 TM7SF3 API5 IPO7
KCNIP1 CCT8 TRPV4 STRA13 ATIC CHEK1 ELAC2 BCLAF1 DND1 RNF128 C11orf58 HSD17B12 TNS3 CD177 ITPRID2 ORC2 PRMT1 C1QBP DDX21 SAR1A DNAJC4 PTBP1 HEATR1 H3-3B L2HGDH
GML TAF4 RIT2 ANAPC15 ZFTA NAXD GUCY1B2 GSS DOHH NOD1 ARG2 LPCAT1 SEH1L DDX28 AKR7A3 CACNG2 CCL25 ITPA MRPL23 RFWD3 DLG3 NOLC1 METTL5 ABI2 MYO5C
MATN4 HIVEP3 RBM4 BATF POU3F2 ANP32CP CLUHP3 USH1C OTOF CD1A CHGB SHC3 ARHGAP32 DPEP1 FAM149B1 KRT76 SORL1 RPL37A NBR2 FZD5 RAE1 STARD7 SYNGR2 GIGYF2 RPAP3
PRDM1 TRAPPC4 BRINP2 SFTPC RIBC2 TIMM8B GRIN1 DHX15 MFHAS1 RFC5 TAF1D DDX52 MRPS7 MISP CDKN3 XCL1 CST7 ACTR5 EED EIF1AX PSME3IP1 TARBP2 DDX19A DDX46 CLPB
TBCE AQP2 NPM1 HPRT1 GORASP2 PSMB10 USP7 PIN4 DTYMK USP39 TFB2M SERPINF2 MAX ZNF195 CBARP DUS1L ESR2 AARSD1 EIF4G2 NUP188 PMS1 DCXR NEK4 ABCE1 TGDS
OBI1 DDX18 TFDP1 MAB21L4 BICDL1 PRMT8 PARPBP EXOG CDC123 PKNOX1 ABCB7 CENPN RPL26 EIF2S2 ETV2 CCZ1 PDCD6 KIF2A ASNSD1 CARS2 SAMD14 AICDA PRMT5 PCID2 SCLY
TESC FXYD6 FGFR4 TRIM15 CHML POU5F1P4 RNF43 VSNL1 GPX2 PLLP TONSL TPPP3 GRB7 SNRPG PDHX STX17 TBX4 MRPL18 CBLN1 JADE2 LILRB1 RNF34 ARID3A SYNCRIP EIF3J
POLQ NXF1 MAML3 RPA1 AP3M2 KISS1 EVPL NRF1 LLGL2 ACSM5 GRB2 ARMCX5 CORT MRPS35 UBE2N TET3 GPN2 RAN SLC25A22 ANO2 TSPAN6 NFX1 NARS2 FEN1 POLG2
PRODH2 MTMR2 DLEU2 TMEM106C CCT7 DDB1 BAIAP2L2 MTCH2 NHEJ1 TAF9B ENOPH1 SCN2B PQBP1 MTMR1 GRID2 CSTF1 PSMD7 TRMT11 UPF3A LAG3 CTCF DCUN1D2 DDX42 JADE3 GATB
STIP1 DCLRE1A ERCC6L MRPL49 CKMT2 SSRP1 HAL ACTR3B SSB HSPBP1 GRIN2B PADI3 EPHB2 KIAA0586 LOC441204 KLHL23 ANAPC1 BMAL2 ADNP AIFM1 MRTO4 DTX3 AMN CAMKK2 NET1
SEMA3A CHRNA5 MTOR YY1 ECD PTS HOXB5 TBC1D22A KCNA4 PHIP MYT1 PYHIN1 MATN1 CD36 DDX31 TOX3 RIPPLY3 NEUROD2 FAM234B LCK STRA6 KCNQ3 PAK3 CA9 EBLN2
EN2 NRIP2 HAO2 ZMAT4 MGAT3 FLT1 HOXD9 LIN28A ASIC4 HSD3B2 HNRNPM ATG16L1 FMO6P PDGFA MTHFS SRPK1 PRKAG1 DPP3 RANGRF TMEM123 RAMP1 SLC1A5 PGAP1 CRNKL1 NOL7
ZSCAN2 TRMT61A MACROH2A2 RITA1 RPS6KA3 TRMT112 CNOT1 CCNB1 OR1F2P MRPS30 H4C2 TIA1 SEMA3F SRSF3 DDX1 TAS2R16 EIF4A3 SPTBN2 BCL11A MTARC1 OR1A2 DSCC1 MC4R MAP7D3 FOXI1
TSPAN15 NUDC VRK2 SF3B3 TIMCC PPP1R13B DNM3 LRP2BP CD46 STK24 EPCAM RBM15 MRPS16 SLC6A12 GOLGA2P5 ECE2 BICD1 LOC100507397 RBM4B FXN APIP SUPT16H LAD1 MED17 PARP11
UCHL3 BRIX1 TGFBRAP1 SPTB SLC5A6 PCBD1 TMSB15B NAA50 HNRNPF GUF1 KCNIP2 HNRNPC MAP2K6 RPUSD2 ALDH18A1 CHN1 TTLL12 NOP56 MRPL15 TEX30 IDH3A GGTLC2 SIGLEC7 EIF6 HTT
MRPL17 PSMF1 TRIM66 UPF3B CYP2C9 CREBZF RPAIN IFT54 ARHGEF15 CLDN6 CSF3 TMPRSS2 EPHB6 LRRTM2 CYTL1 SOX2 SIT1 COBL MYB WBP11 TNNT3 PHKA2 PPP4R3B GPR18 OR7A17
ATF2 TNC HLCS CCT6A ARGLU1 GAL B3GALT4 MSL2 HPCAL4 SEMA6B DDX23 ADSL PPP1CC MAGOHB TRA2B FTSJ1 ATP5F1B GPATCH3 FZD3 ALG13 PASK RAPGEF4 MED13 COG4 TRAF2
RANBP1 NCOR1 NCKAP1 SPTBN4 PRKG2 UBA6 SNRPA NOX1 MAT2A MCAT DISC1 ADISSP SNX11 CELA2B CHRNG SRSF8 MRPS2 DCTPP1 MADD FOXO4 RPL10 DDRGK1 PNN BMS1 NPBWR2
SRRT DDX39A UXT UCK2 HSF4 GLOD4 TIMM10B MRPL42 RABEP1 AMELX ODAD2 ODC1 WDCP MYO19 MPL CTPS2 SLC37A4 BCAS1 CHMP4A SRSF7 EIF4B RRH RAD54L TAF15 TARBP1
MIP METTL13 SST UVRAG C2orf68 MYO7A NR2E3 PLXNB1 WRNIP1 GPR6 RPL10L ABCA11P STX18 EZH2 PTCD3 PSTPIP1 FOXM1 BORA GEMIN8 FBXL14 LMTK1 KCNH2 BMP5 ITPKA INPP5D
ELAVL2 ADAP1 PGAP4 PRKCQ GCHFR INO80D TRIM29 SERPINF1 SLC35C1 MTREX MUC13 JAG2 CATSPERG PDZD7 PMPCA TMEM131L SLC12A7 STOML2 SMC1A CTPS1 GTF3C4 OSBPL3 GTF2IRD1 MAK16 H2AC15
MRE11 EXOSC7 RNASE2 LUC7L LIPE SREK1 POLR2D TCL6 TTI2 UBE2D4 TSR2 GPATCH4 PCDH11X GEMIN4 MYCBP2 CSRP2 AZU1 HSD11B1 SAFB2 TCF12 CRTAM TNNT2 THAP4 AGO1 NCAN
CTNNBL1 CPN2 GRSF1 HNRNPH3 HOMER1 RPP25 CCL17 MOG PPIH ING3 NUP133 IGSF6 SORD INHA EIF5 FRMPD4 FKBP11 CD101 PKP2 SERPINB1 DENND6B PPP1R7 LBR ENTPD3 CTBP2
CCNE2 PAGE1 WASF1 AAMP SOX4 CEBPE INTS11 CNPY2 AMD1 TAS2R3

Low expression (420):
TMED3, PMM1, ATF6, NCSTN, ADAM17, PCGF1, KCMF1, CTBP1, GBA1LP, UBE2D3, NUCB1, HBP1, COX6C, SEPTIN7, DCAF6, WSB1, EFR3A, SEZ6L2, PNRC1, BNIP3L, C6orf120, DDIT4, SMAD4, TAPBP, BLVRB,
PUDP, ACTL7A, ITM2B, CRTAP, ZC3H3, CYB5R3, TMEM127, LRP10, ATP2B4, RABAC1, LIN37, R3HDM2, BET1, ZNHIT1, CHSY1, TRAPPC3, HMG20B, NOTCH2, ST3GAL4, ADCY9, GALR3, MORF4L1, ATOX1, CAPN5, MARK4,
TRIM38, RHOQ, PLEKHM1, STX4, FPR3, CCNI, TRIM21, SLAMF1, KDM5B, GNE, MLF1, MORF4L2, GRN, VPS52, CTSV, CYP51A1, NUP43, CACNA2D1, PTGER1, YPEL5, SLC25A42, RAB29, VAT1, ESD, MICU2,
NDFIP1, EVC, FFAR3, RPL34, RPL21, DAP, LSAMP, LRRC41, CASP8, SCGB1A1, KDM3A, MAP1LC3B, PHF20, NDUFC1, NPC2, KIFAP3, ACRV1, SOX18, GP9, WBP2, ZNF586, GNS, CSDE1, CDKN1A, RNF19B,
IRF8, PKIG, CAMK1D, RAB25, CLIC4, HNRNPK, CTNNB1, HLA-E, TRIP6, PEA15, PLIN3, NTN3, PDIA6, ANXA6, PEX11B, SLC22A11, EIF2AK3, BICRAL, SEMA7A, QKI, CD55, RSPH14, NDUFB5, TSC22D2, GOLGA5,
ALDH9A1, CHD3, PSAP, PFKL, MUS81, DGKA, LITAF, CHST10, H4C4, SNX17, DNASE1L2, IGHG1, CTSL, JUND, MRPL40, BCL2L14, TNIP1, AQP9, P4HA2, SLC33A1, PPP1R3C, HYDIN, HEXB, TSPAN31, GTPBP2,
SDCBP, PJA2, IER5, LPIN1, PRSS8, MYO1C, RASL10A, FNBP1, TSHB, DCTN1, ENTREP3, OPTN, UBE2E1, PAPSS1, CEBPB, CITED2, C1orf105, SPOCK2, OR12D3, POLR3C, TNFRSF1A, CCR7, GADD45G, SERTAD2, BLCAP,
ERCC4, CELA3A, C14orf132, ZNF304, GNG13, CALCOCO2, NOAZFP, TBC1D9, PEX19, MEIS3P1, ASCL3, ABTB2, PKD2, SNAPC5, TAX1BP1, GNB2, NMI, GAST, NEU1, HECA, FEZ2, EFNA4, MSMO1, STAT5A, GLRX,
FBXW11, HERPUD1, CDK3, CRTC3, TTPA, CCR2, RAC1, UNC50, ATP12A, VEGFD, IDO1, TTC21B, SLC28A3, GM2A, CALR, ESRRB, RNF6, ZNF821, F2R, BCAR3, KLK7, NPC1L1, TEKT2, TP73, PTPN21,
TBC1D9B, CD34, LAPTM4A, ABL2, BHLHE40, ARL8B, CALM3, TNFAIP1, ERGIC2, IL6ST, RARG, PGRMC2, CHRM4, FAM13A, TTN, IL10RA, MYL2, BNIP3, RNF208, GPX5, HGSNAT, DOK3, B4GALT1, AGTPBP1, ITIH3,
INPP5J, ZBED2, PXDC1, RGS10, SIAH2, RAB1B, GFRA4, FOXN3, GAS2L1, STAT3, CRY2, ALOX15B, SLC2A8, SSUH2, CLCNKB, RGL2, ELAVL4, GOLGA4, ACTR10, TFG, AKAP11, SMAD5-AS1, IL19, PCDHA5, MAT1A,
STX12, MAP4, ARPC1A, SCPEP1, IER2, HEMK1, CERS2, CSRP1, TSSK2, KCNK13, CD33, DCAF8, RTL8C, POMP, CHST12, SPAG4, TNFRSF10B, SLURP1, SV2B, SP110, VPS45, PPP1R14D, SYNGR3, SEC23A, INSIG1,
ADGRE1, NR3C1, IRF2, COPG1, GCKR, ARMCX3, CALCOCO1, KCNJ10, GOLGA1, EPAS1, ELK3, CDC42BPB, LTC4S, DGKQ, ADGRG2, AKAP3, PRKCG, RAB5B, RETSAT, IFNAR1, COPE, UBE2H, TGOLN2, HLA-DOB, BCAP29,
BDH2, KLF8, NRDC, TNFSF12, SMUG1, PARN, AAK1, WASL, IL17RA, FSCN3, PELO, BCL6, STOM, HPX, TPT1, PDE1B, FOXD3, ETFDH, SLC47A1, MGLL, JUNB, OR10J1, TLR8, BTG3, IRF9,
DLST, CASQ2, FSTL1, HMG20A, PLVAP, FCMR, ZNF281, SLC39A8, SIGLEC1, RAF1, TAP1, BTNL2, SEC24D, PINK1, ATP9A, MMP17, PTCH2, SEC24B, TAP2, CRIM1, DENND4B, HTR2A, EDEM1, GPSM3, ADAR,
CKAP4, TEX264, VIPR1, ZMIZ1, IVL, ZNF217, IFT20, DPY19L1, GPR52, FZD7, LILRA6, PSMB5, ARFGAP3, RPL27, TBCC, NIBAN1, MCFD2, GRB10, GPR161, DDT, GTF2F2, CXXC4, GULP1, CUZD1, SQSTM1,
PRKACA, MFSD1, SLC16A2, TAF6, KDELR1, METRN, NDST1, CCT8L2, ADAM15, PSMB3, TVP23B, CRYGA, SH3GL1, FOXC1, SLC25A24, TEX15, PRSS53, TXLNA, FBP2, PPDPF
